cel-miR-2215
Caenorhabditis elegans, TargetScan Worm 6.2

Method: predicted from conserved seed matches in 3' UTRs; 8mer sites are usually the strongest, then 7mer-m8 and 7mer-A1

Predicted targets with a conserved site (43):
- C23H3.9 (Lactamase_B domain-containing protein;MBL fold metallo-hydrolase;Metallo-beta-lactamase domain-containing protein)
- C27B7.2 (Phospholipid scramblase)
- C32E8.4 (uncharacterized protein)
- ccr-4 (poly(A)-specific ribonuclease)
- dbt-1 (Lipoamide acyltransferase component of branched-chain alpha-keto acid dehydrogenase complex, mitochondrial)
- dhhc-8 (Palmitoyltransferase)
- dml-1 (uncharacterized protein)
- E04F6.10 (uncharacterized protein)
- eas-1 (putative Golgi transport protein 1)
- ect-2 (Protein ECT2)
- epn-1 (ENTH domain-containing protein)
- F35B3.7 (Leucine-rich repeat-containing protein)
- flp-13 (SPSAVPLIRF-amide)
- flp-18 (SVPGVLRF-amide 3)
- gon-2 (LSDAT_euk domain-containing protein;Transient receptor potential channel)
- H18N23.2 (Protein phosphatase 1 regulatory subunit)
- let-75
- lgc-47 (Ligand-gated ion channel 50)
- lips-3 (Lipase)
- mbk-2 (Dual specificity tyrosine-phosphorylation-regulated kinase mbk-2)
- mdt-28 (Coiled-coil domain-containing protein mdt-28)
- nas-3 (Zinc metalloproteinase nas-3)
- nhr-40 (Nuclear hormone receptor family member nhr-40)
- ntl-2.1 (NOT2/NOT3/NOT5 C-terminal domain-containing protein)
- par-5 (14-3-3 domain-containing protein;14-3-3-like protein 1)
- phat-2 (ShKT domain-containing protein)
- pmp-3 (ATP-binding cassette sub-family D member 4)
- R02F2.1 (Cyclin-like domain-containing protein)
- rpa-2 (Replication protein A C-terminal domain-containing protein)
- sad-1 (Serine/threonine kinase SAD-1)
- sem-5 (Sex muscle abnormal protein 5)
- snet-1 (Protein snet-1)
- spin-3 (Major facilitator superfamily (MFS) profile domain-containing protein)
- swsn-6 (Actin-related protein 4)
- T02E9.5 (uncharacterized protein)
- tag-353 (Ubiquitin-like domain-containing protein)
- tnt-3 (TropoNin T;Troponin T)
- tsp-20 (Tetraspanin)
- unc-79 (Uncoordinated protein 79)
- usp-4 (Ubiquitin carboxyl-terminal hydrolase)
- Y65B4BL.1 (uncharacterized protein)
- zfp-1 (Zinc finger protein zfp-1)
- ZK121.2 (R3H domain-containing protein)
